GO term: Notch receptor processing
Species: Canis lupus familiaris
Database: Gene Ontology annotations
Description: The series of successive proteolytic cleavages of the Notch protein, which result in an active form of the receptor.
Identifier: GO:0007220
Synonyms: N receptor processing
Parent terms: is a protein metabolic process
Aspect: biological process
Evidence codes: IBA biological aspect of ancestor; IEA electronic annotation

Genes annotated directly (1):
- PSEN1 (presenilin 1): involved in, IEA

Genes annotated directly: involved in, IBA; IEA (4):
APH1B, NCSTN, APH1A, PSENEN
